PMC7426400-Data Sheet 1.docx-23-BACH1 BACH1
Homo sapiens, Enrichr library Rummagene transcription factors

Study: PMC7426400
Set type: gene sets mined from supplementary tables of open-access papers
Resource: https://rummagene.com/

Genes (10):
- CTCF (CCCTC-binding factor)
- ELK4 (ETS transcription factor ELK4)
- FOXM1 (forkhead box M1)
- HDAC2 (histone deacetylase 2)
- MAX (MYC associated transcriptional regulator X)
- NFIC (nuclear factor I C)
- PRDM1 (PR/SET domain 1)
- SP2 (Sp2 transcription factor)
- STAT3 (signal transducer and activator of transcription 3)
- TEAD4 (TEA domain transcription factor 4)
